# 3'-phospho-5'-adenylyl sulfate transmembrane transport

Organism: Mus musculus
Source: Gene Ontology annotations
Aspect: biological process
Evidence codes: IEA electronic annotation

The process in which 3'-phospho-5'-adenylyl sulfate is transported across a membrane.

Genes annotated directly (2):
- Slc35b3 (solute carrier family 35, member B3): involved in, IEA
- Slc35b2 (solute carrier family 35, member B2): involved in, IEA

Identifier: GO:1902559
Synonyms: 3'-phosphoadenosine 5'-phosphosulfate transmembrane transport
Parent terms: is a 3'-phosphoadenosine 5'-phosphosulfate transport; is a purine-containing compound transmembrane transport; is a nucleotide transmembrane transport
